GO term: tRNA (guanine(37)-N1)-methyltransferase activity
Species: Macaca mulatta
Database: Gene Ontology annotations
Description: Catalysis of the reaction: S-adenosyl-L-methionine + guanine(37) in tRNA = N(1)-methylguanine(37) in tRNA + S-adenosyl-L-homocysteine.
Identifier: GO:0052906
Synonyms: tRNA (guanine(37)-N(1))-methyltransferase activity; tRNA (guanosine(37)-N(1))-methyltransferase activity; tRNA (guanosine(37)-N1-)-methyltransferase activity
Parent terms: is a tRNA (guanine) methyltransferase activity
Aspect: molecular function
Evidence codes: IEA electronic annotation

Genes annotated directly (1):
- TRMT5 (tRNA methyltransferase 5): enables, IEA
